Relations of Homo sapiens PPIP5K1 in MSigDB transcription factor motif sets, through Pathway Commons

PPIP5K1 has its expression controlled by TP53.